Gene set: Assembly of the pre-replicative complex
Species: Homo sapiens
Database: Harmonizome dataset Reactome Pathways 2024
Link: https://reactome.org/PathwayBrowser/#/R-HSA-68867
Set type: pathway
Association: protein-pathway associations from curated pathways
Measurement: association by literature curation

Genes (101):
- ADRM1 (ADRM1 26S proteasome ubiquitin receptor)
- ANAPC1 (anaphase promoting complex subunit 1)
- ANAPC10 (anaphase promoting complex subunit 10)
- ANAPC11 (anaphase promoting complex subunit 11)
- ANAPC15 (anaphase promoting complex subunit 15)
- ANAPC16 (anaphase promoting complex subunit 16)
- ANAPC2 (anaphase promoting complex subunit 2)
- ANAPC4 (anaphase promoting complex subunit 4)
- ANAPC5 (anaphase promoting complex subunit 5)
- ANAPC7 (anaphase promoting complex subunit 7)
- CDC16 (cell division cycle 16)
- CDC23 (cell division cycle 23)
- CDC26 (cell division cycle 26)
- CDC27 (cell division cycle 27)
- CDC6 (cell division cycle 6)
- CDT1 (chromatin licensing and DNA replication factor 1)
- FZR1 (fizzy and cell division cycle 20 related 1)
- GMNN (geminin DNA replication inhibitor)
- H2AB1 (H2A.B variant histone 1)
- H2AC14 (H2A clustered histone 14)
- H2AC18 (H2A clustered histone 18)
- H2AC20 (H2A clustered histone 20)
- H2AC4 (H2A clustered histone 4)
- H2AC6 (H2A clustered histone 6)
- H2AC7 (H2A clustered histone 7)
- H2AJ (H2A.J histone)
- H2AX (H2A.X variant histone)
- H2AZ2 (H2A.Z variant histone 2)
- H2BC1 (H2B clustered histone 1)
- H2BC11 (H2B clustered histone 11)
- H2BC12 (H2B clustered histone 12)
- H2BC12L (H2B clustered histone 12 like)
- H2BC13 (H2B clustered histone 13)
- H2BC14 (H2B clustered histone 14)
- H2BC15 (H2B clustered histone 15)
- H2BC17 (H2B clustered histone 17)
- H2BC21 (H2B clustered histone 21)
- H2BC26 (H2B clustered histone 26)
- H2BC3 (H2B clustered histone 3)
- H2BC4 (H2B clustered histone 4)
- H2BC5 (H2B clustered histone 5)
- H2BC9 (H2B clustered histone 9)
- H3-3A (H3.3 histone A)
- H3C15 (H3 clustered histone 15)
- H3C8 (H3 clustered histone 8)
- H4C1 (H4 clustered histone 1)
- KPNA1 (karyopherin subunit alpha 1)
- KPNA6 (karyopherin subunit alpha 6)
- KPNB1 (karyopherin subunit beta 1)
- MCM2 (minichromosome maintenance complex component 2)
- MCM3 (minichromosome maintenance complex component 3)
- MCM4 (minichromosome maintenance complex component 4)
- MCM5 (minichromosome maintenance complex component 5)
- MCM6 (minichromosome maintenance complex component 6)
- MCM7 (minichromosome maintenance complex component 7)
- MCM8 (minichromosome maintenance 8 homologous recombination repair factor)
- ORC1 (origin recognition complex subunit 1)
- ORC2 (origin recognition complex subunit 2)
- ORC3 (origin recognition complex subunit 3)
- ORC4 (origin recognition complex subunit 4)
- ORC5 (origin recognition complex subunit 5)
- ORC6 (origin recognition complex subunit 6)
- PSMA1 (proteasome 20S subunit alpha 1)
- PSMA2 (proteasome 20S subunit alpha 2)
- PSMA3 (proteasome 20S subunit alpha 3)
- PSMA4 (proteasome 20S subunit alpha 4)
- PSMA5 (proteasome 20S subunit alpha 5)
- PSMA6 (proteasome 20S subunit alpha 6)
- PSMA7 (proteasome 20S subunit alpha 7)
- PSMB1 (proteasome 20S subunit beta 1)
- PSMB2 (proteasome 20S subunit beta 2)
- PSMB3 (proteasome 20S subunit beta 3)
- PSMB4 (proteasome 20S subunit beta 4)
- PSMB5 (proteasome 20S subunit beta 5)
- PSMB6 (proteasome 20S subunit beta 6)
- PSMB7 (proteasome 20S subunit beta 7)
- PSMC1 (proteasome 26S subunit, ATPase 1)
- PSMC2 (proteasome 26S subunit, ATPase 2)
- PSMC3 (proteasome 26S subunit, ATPase 3)
- PSMC4 (proteasome 26S subunit, ATPase 4)
- PSMC5 (proteasome 26S subunit, ATPase 5)
- PSMC6 (proteasome 26S subunit, ATPase 6)
- PSMD1 (proteasome 26S subunit, non-ATPase 1)
- PSMD11 (proteasome 26S subunit, non-ATPase 11)
- PSMD12 (proteasome 26S subunit, non-ATPase 12)
- PSMD13 (proteasome 26S subunit, non-ATPase 13)
- PSMD14 (proteasome 26S subunit, non-ATPase 14)
- PSMD2 (proteasome 26S subunit ubiquitin receptor, non-ATPase 2)
- PSMD3 (proteasome 26S subunit, non-ATPase 3)
- PSMD6 (proteasome 26S subunit, non-ATPase 6)
- PSMD7 (proteasome 26S subunit, non-ATPase 7)
- PSMD8 (proteasome 26S subunit, non-ATPase 8)
- RPS27A (ribosomal protein S27a)
- SEM1 (SEM1 26S proteasome subunit)
- UBA52 (ubiquitin A-52 residue ribosomal protein fusion product 1)
- UBB (ubiquitin B)
- UBC (ubiquitin C)
- UBE2C (ubiquitin conjugating enzyme E2 C)
- UBE2D1 (ubiquitin conjugating enzyme E2 D1)
- UBE2E1 (ubiquitin conjugating enzyme E2 E1)
- UBE2S (ubiquitin conjugating enzyme E2 S)
